DOORS syndrome
Mus musculus, Alliance of Genome Resources disease annotations

A syndrome characterized by sensorineural deafness, onychodystrophy, osteodystrophy, seizures, and intellectual disability that has material basis in homozygous or compound heterozygous mutation in the TBC1D24 gene on chromosome 16p13.3.

Identifier: DOID:0111627
Synonyms: autosomal recessive deafness-onychodystrophy syndrome; brachydactyly due to absence of distal phalanges; deafness, onychodystrophy, osteodystrophy, and mental retardation syndrome; deafness, onychodystrophy, osteodystrophy, impaired intellectual development, and seizures syndrome; deafness-onychodystrophy-osteodystrophy-intellectual disability-seizures syndrome; deafness-onychodystrophy-osteodystrophy-intellectual disability syndrome
Parent terms: is a autosomal recessive disease; is a sensorineural hearing loss; is a intellectual disability; is a syndrome; is a Malformed Nails; is a Congenital Hand Deformities; is a Craniofacial Abnormalities
Evidence codes: IEA electronic annotation

Associated genes (1):
- Tbc1d24 (TBC1 domain family, member 24): implicated via orthology, IEA based on TBC1D24 (Hsa), sky (Dme)
